Organism: Homo sapiens
Source: Harmonizome dataset GO Molecular Function Annotations 2025
Set type: molecular function
Association: gene-molecular function associations from curated gene annotations
Measurement: association by literature curation

Genes (9):
CCL20, DEFB1, DEFB103A, DEFB109B, DEFB110, DEFB114, DEFB130A, DEFB130B, DEFB4A

Gene list: CCR6 chemokine receptor binding
Link: http://amigo.geneontology.org/amigo/term/GO:0031731
